GO term: left ventricular cardiac muscle tissue morphogenesis
Species: Danio rerio
Database: Gene Ontology annotations
Description: The process in which the anatomical structures of left cardiac ventricle muscle are generated and organized.
Identifier: GO:0003220
Synonyms: left ventricular myocardium morphogenesis
Parent terms: is a ventricular cardiac muscle tissue morphogenesis; part of cardiac left ventricle morphogenesis
Aspect: biological process
Evidence codes: IMP mutant phenotype

Genes annotated directly (1):
- rbfox2 (RNA binding fox-1 homolog 2): acts upstream of or within, IMP PMID:36198703
